sensory system disease
Caenorhabditis elegans, Alliance of Genome Resources disease annotations

A nervous system disease which is located in a part of the nervous system responsible for processing sensory information that consists of sensory receptors, neural pathways, and parts of the brain involved in sensory perception. Commonly recognized sensory systems are those for vision, hearing, somatic sensation (touch), taste and olfaction (smell).

Identifier: DOID:0050155
Synonyms: sensation disorder; Sensation Disorders; Sensory Disorder; Sensory Disorders; sensory system diseases; special senses disorder
Parent terms: is a disease; is a nervous system disease; is a Neurologic Manifestations
Child terms with annotated genes: autoimmune disease of eyes, ear, nose and throat (12); sensory system cancer (12); auditory system disease (355); skin disease (878); mouth disease (367); eye disease (921); Vision Disorders (71); Hearing Disorders (246); Olfaction Disorders (9); Otorhinolaryngologic Diseases (512); Somatosensory Disorders (12)
Further genes annotated only to more specific terms: 1721
Evidence codes: IEA electronic annotation

Associated genes (101):
- vglu-3 (putative vesicular glutamate transporter vglu-3): marker via orthology, IEA based on Slc17a8 (Rno)
- trpa-1 (Ion transport domain-containing protein;Transient receptor potential cation channel subfamily A member 1 homolog): implicated via orthology, IEA based on Trpa1 (Rno)
- daf-41 (Co-chaperone protein daf-41): implicated via orthology, IEA based on Ptges3 (Rno)
- gnrr-4 (G-protein coupled receptors family 1 profile domain-containing protein): implicated via orthology, IEA based on F2r (Rno)
- exc-15 (NADP-dependent oxidoreductase domain-containing protein): implicated via orthology, IEA based on Akr1b1 (Rno)
- dop-4 (Dopamine receptor 4): marker via orthology, IEA based on Adra1a (Rno)
- acr-15 (Acetylcholine receptor subunit alpha-type acr-15): implicated via orthology, IEA based on Chrna7 (Rno)
- unc-43 (Calcium/calmodulin-dependent protein kinase II association-domain domain-containing protein;Calcium/calmodulin-dependent protein kinase type II): implicated via orthology, IEA based on Camk2a (Rno)
- itr-1 (Inositol 1,4,5-trisphosphate receptor itr-1): marker via orthology, IEA based on Itpr1 (Rno)
- shw-1 (BTB domain-containing protein): implicated via orthology, IEA based on Kcnc4 (Rno)
- pde-4 (Phosphodiesterase;putative 3',5'-cyclic-AMP phosphodiesterase pde-4): marker via orthology, IEA based on Pde4d (Rno)
- tph-1 (Biopterin-dependent aromatic amino acid hydroxylase family profile domain-containing protein): implicated via orthology, IEA based on Tph2 (Rno)
- acr-8 (AcetylCholine Receptor): implicated via orthology, IEA based on Chrna5 (Rno)
- let-363 (Target of rapamycin homolog): implicated via orthology, IEA based on Mtor (Rno)
- ckr-2 (G-protein coupled receptors family 1 profile domain-containing protein): implicated via orthology, IEA based on Cckbr (Rno)
- ser-7 (G-protein coupled receptors family 1 profile domain-containing protein): implicated via orthology, IEA based on Htr7 (Rno)
- clp-7 (Calpain catalytic domain-containing protein): implicated via orthology, IEA based on Capn2 (Rno)
- kmo-2 (FAD-binding domain-containing protein): implicated via orthology, IEA based on Kmo (Rno)
- acr-19 (AcetylCholine Receptor): implicated via orthology, IEA based on Chrna7 (Rno)
- fzo-1 (Transmembrane GTPase fzo-1): marker via orthology, IEA based on Mfn2 (Rno)
- ctl-2 (Peroxisomal catalase 1): implicated via orthology, IEA based on Cat (Rno)
- acr-16 (Acetylcholine receptor subunit alpha-type acr-16): implicated via orthology, IEA based on Chrna7 (Rno)
- ina-1 (Integrin alpha ina-1): implicated via orthology, IEA based on Itga3 (Rno)
- enpp-1 (Ectonucleotide pyrophosphatase/phosphodiesterase C27A7.1;NUC domain-containing protein): implicated via orthology, IEA based on Enpp2 (Rno)
- Y39G8B.1 (NADP-dependent oxidoreductase domain-containing protein): implicated via orthology, IEA based on Akr1b1 (Rno)
- clp-3 (Calpain catalytic domain-containing protein): implicated via orthology, IEA based on Capn2 (Rno)
- adk-1 (Adenosine kinase): implicated via orthology, IEA based on Adk (Rno)
- shw-3 (BTB domain-containing protein): implicated via orthology, IEA based on Kcnc4 (Rno)
- ifa-1 (Intermediate filament protein A;Intermediate filament protein ifa-1): marker via orthology, IEA based on Gfap (Rno), Nefh (Rno)
- acr-10 (AcetylCholine Receptor): implicated via orthology, IEA based on Chrna7 (Rno)
- ZC443.1 (NADP-dependent oxidoreductase domain-containing protein): implicated via orthology, IEA based on Akr1b1 (Rno)
- let-23 (Receptor tyrosine-protein kinase let-23;receptor protein-tyrosine kinase): marker via orthology, IEA based on Erbb4 (Rno)
- atm-1 (Serine/threonine-protein kinase ATM): marker via orthology, IEA based on ATM (Hsa)
- C56G3.2 (NADP-dependent oxidoreductase domain-containing protein): implicated via orthology, IEA based on Akr1b1 (Rno)
- hif-1 (Hypoxia-inducible factor 1;PAS domain-containing protein): marker via orthology, IEA based on Hif1a (Rno)
- ckr-1 (G-protein coupled receptors family 1 profile domain-containing protein): implicated via orthology, IEA based on Cckbr (Rno)
- clp-6 (Calpain catalytic domain-containing protein): implicated via orthology, IEA based on Capn2 (Rno)
- cca-1 (Voltage-dependent T-type calcium channel subunit alpha): implicated via orthology, IEA based on Cacna1i (Rno)
- ser-5 (G-protein coupled receptors family 1 profile domain-containing protein): marker via orthology, IEA based on Adra1a (Rno)
- pkc-2 (Protein kinase C;Protein kinase C-like 2): marker via orthology, IEA based on PRKCG (Hsa) | implicated via orthology, IEA based on Prkcb (Rno)
- egl-36 (Potassium voltage-gated channel protein egl-36): implicated via orthology, IEA based on Kcnc4 (Rno)
- C27A7.3 (Ectonucleotide pyrophosphatase/phosphodiesterase C27A7.1;Ectonucleotide pyrophosphatase/phosphodiesterase C27A7.3): implicated via orthology, IEA based on Enpp2 (Rno)
- tol-1 (TIR domain-containing protein): implicated via orthology, IEA based on Tlr4 (Rno)
- vglu-2 (Major facilitator superfamily (MFS) profile domain-containing protein): marker via orthology, IEA based on Slc17a8 (Rno)
- ctl-1 (Catalase-2): implicated via orthology, IEA based on Cat (Rno)
- unc-2 (Voltage-dependent calcium channel type A subunit alpha-1): implicated via orthology, IEA based on Cacna1b (Rno)
- daf-1 (Cell surface receptor daf-1): implicated via orthology, IEA based on Tgfbr1 (Rno)
- src-1 (Tyrosine protein-kinase src-1): marker via orthology, IEA based on Src (Rno)
- bec-1 (Beclin homolog): marker via orthology, IEA based on Becn1 (Rno)
- gta-1 (putative 4-aminobutyrate aminotransferase, mitochondrial): implicated via orthology, IEA based on Abat (Rno)
- cbp-1 (Protein cbp-1): implicated via orthology, IEA based on Ep300 (Rno)
- acr-9 (AcetylCholine Receptor): implicated via orthology, IEA based on Chrna7 (Rno)
- let-92 (Serine/threonine-protein phosphatase 2A catalytic subunit): implicated via orthology, IEA based on Ppp2ca (Rno)
- npr-24 (G-protein coupled receptors family 1 profile domain-containing protein): implicated via orthology, IEA based on Oprk1 (Rno) | marker via orthology, IEA based on Oprl1 (Rno)
- M106.7 (DNA-directed RNA polymerase III subunit RPC9): marker via orthology, IEA based on Crcp (Rno)
- pat-2 (Integrin alpha pat-2): implicated via orthology, IEA based on Itga5 (Rno)
- ser-1 (G-protein coupled receptors family 1 profile domain-containing protein): implicated via orthology, IEA based on Htr2a (Rno)
- acr-7 (Acetylcholine receptor subunit alpha-type acr-7): implicated via orthology, IEA based on Chrna7 (Rno)
- lgg-2 (Protein lgg;Protein lgg-2): marker via orthology, IEA based on Map1lc3a (Rno)
- rgs-7 (C2 domain-containing protein;RGS domain-containing protein;Regulator of G-protein signaling rgs-7): implicated via orthology, IEA based on Rgs4 (Rno)
- ador-1 (G-protein coupled receptors family 1 profile domain-containing protein): implicated via orthology, IEA based on Adora1 (Rno)
- kqt-1 (Potassium voltage-gated channel subfamily KQT member 5): marker via orthology, IEA based on Kcnq3 (Rno)
- octr-1 (G-protein coupled receptors family 1 profile domain-containing protein): implicated via orthology, IEA based on Adra2a (Rno)
- sma-6 (Serine/threonine-protein kinase receptor sma-6): implicated via orthology, IEA based on Tgfbr1 (Rno)
- acr-11 (AcetylCholine Receptor): implicated via orthology, IEA based on Chrna7 (Rno)
- pat-3 (Integrin beta pat-3): implicated via orthology, IEA based on Itgb1 (Rno)
- grk-2 (G protein-coupled receptor kinase 2): marker via orthology, IEA based on Grk2 (Rno) | implicated via orthology, IEA based on Grk2 (Rno)
- acr-25 (AcetylCholine Receptor): implicated via orthology, IEA based on Chrna7 (Rno)
- unc-38 (Acetylcholine receptor subunit alpha-type unc-38): implicated via orthology, IEA based on Chrna5 (Rno)
- src-2 (Tyrosine protein-kinase src-2): marker via orthology, IEA based on Src (Rno)
- unc-63 (Acetylcholine receptor subunit alpha-type unc-63): implicated via orthology, IEA based on Chrna5 (Rno)
- acr-14 (AcetylCholine Receptor): implicated via orthology, IEA based on Chrna7 (Rno)
- clp-4 (Calpain clp-4): implicated via orthology, IEA based on Capn2 (Rno)
- vab-1 (Ephrin receptor 1): implicated via orthology, IEA based on Epha4 (Rno)
- W01C8.5 (DM13 domain-containing protein): implicated via orthology, IEA based on THBD (Hsa)
- Y39G8B.2 (NADP-dependent oxidoreductase domain-containing protein): implicated via orthology, IEA based on Akr1b1 (Rno)
- sta-1 (Signal transducer and activator of transcription 1): implicated via orthology, IEA based on Stat3 (Rno)
- C07D8.6 (NADP-dependent oxidoreductase domain-containing protein): implicated via orthology, IEA based on Akr1b1 (Rno)
- rgs-11 (Regulator of G-protein signaling rgs-11): implicated via orthology, IEA based on Rgs4 (Rno)
- anoh-1 (Anoctamin): implicated via orthology, IEA based on Ano3 (Rno)
- trp-2 (Transient receptor ion channel domain-containing protein): implicated via orthology, IEA based on Trpc1 (Rno)
- unc-25 (Glutamate decarboxylase;Glutamate decarboxylase 1): marker via orthology, IEA based on Gad1 (Rno) | implicated via orthology, IEA based on GAD1 (Hsa)
- zmp-5 (Peptidase metallopeptidase domain-containing protein): implicated via orthology, IEA based on Mmp3 (Rno)
- nmr-2 (Ionotropic glutamate receptor C-terminal domain-containing protein;PBPe domain-containing protein): implicated via orthology, IEA based on Grin2a (Rno), Grin2b (Rno)
- ocr-4 (Ion transport domain-containing protein): implicated via orthology, IEA based on Trpv1 (Rno)
- dlg-1 (Disks large homolog 1): implicated via orthology, IEA based on Dlg4 (Rno)
- sin-3 (Paired amphipathic helix protein sin-3): marker via orthology, IEA based on Sin3a (Rno)
- ctl-3 (Catalase): implicated via orthology, IEA based on Cat (Rno)
- ocr-1 (ANK_REP_REGION domain-containing protein;Ion transport domain-containing protein): implicated via orthology, IEA based on Trpv1 (Rno)
- rgs-10 (Regulator of G-protein signaling rgs-10): implicated via orthology, IEA based on Rgs4 (Rno)
- lip-1 (Dual specificity protein phosphatase lip-1): marker via orthology, IEA based on Dusp6 (Rno)
- eat-2 (Neuronal acetylcholine receptor subunit eat-2): implicated via orthology, IEA based on Chrna7 (Rno)
- osm-9 (Ion transport domain-containing protein): implicated via orthology, IEA based on Trpv1 (Rno)
- kmo-1 (Kynurenine 3-monooxygenase): implicated via orthology, IEA based on Kmo (Rno)
- F53E2.2 (Actin-depolymerizing factor 1): marker via orthology, IEA based on Cfl1 (Rno)
- nlg-1 (Carboxylesterase type B domain-containing protein;Neuroligin-1): implicated via orthology, IEA based on Nlgn2 (Rno)
- ifa-3 (Intermediate filament protein ifa-3): marker via orthology, IEA based on Gfap (Rno), Nefh (Rno)
- eat-4 (Major facilitator superfamily (MFS) profile domain-containing protein;putative vesicular glutamate transporter eat-4): marker via orthology, IEA based on Slc17a8 (Rno)
- zmp-6 (Peptidase metallopeptidase domain-containing protein): implicated via orthology, IEA based on Mmp3 (Rno)
- hmg-1.2 (High mobility group protein 1.2): marker via orthology, IEA based on Hmgb1 (Rno)
- clp-1 (Calpain clp-1): implicated via orthology, IEA based on Capn2 (Rno)
